Gene list: TE8
Species: Homo sapiens
Database: Enrichr library DepMap WG CRISPR Screens Sanger CellLines 2019
Set type: genes whose CRISPR knockout reduces the fitness of a cancer cell line
Resource: https://depmap.org/

Genes (635):
ACIN1, ACO2, ACTB, ACTR1A, ACTR3, ADAR, ADAT3, ADH5, ADHFE1, AIRIM, AK3, AK4, ALG10, ALG13, ALG5, ALG8, ANAPC15, ANGPTL5, ANKMY2, ANLN, AP1S2, AP3B1, AP3M2, AP3S1, APIP,
ARFRP1, ARHGAP11A, ARHGAP24, ARHGEF38, ARPC2, ASCC3, ASH2L, ASIC1, ASNS, ATG9A, ATL1, ATP5F1B, ATP5MGL, ATP5PB, ATP5PD, ATXN7L3, AZGP1, AZI2, BAP1, BARD1, BCORL1, BECN1, BNIP3, BPTF, BRAF,
BRAP, BRAT1, BRD2, BRD8, BTAF1, BUD13, C12orf57, C16orf90, C6orf62, CAB39, CACNG2, CACNG6, CADM4, CAMLG, CAND1, CARM1, CCDC12, CCDC174, CCDC43, CCDC86, CCDC9, CCDC93, CCNB1, CCNC, CCNYL1,
CD2BP2, CD3D, CD9, CDCA5, CDK12, CDK4, CDS2, CELSR2, CENPT, CEP104, CEP192, CEP295, CEP70, CEP85, CHKA, CHMP5, CIAO2A, CKAP2L, CLASRP, CLCC1, CMC1, CMC2, CMIP, CMTR1, CNGA1,
CNOT1, CNOT9, COIL, COPS3, COX19, COX20, CSTF1, CTPS1, CTTN, CWC25, CWF19L2, CYFIP1, DCAF15, DCTN1, DCUN1D1, DDX11, DDX3X, DDX51, DEFB103A, DEFB129, DHPS, DHRSX, DHX35, DICER1, DMRTB1,
DNAJA1, DNAJB11, DNAJC30, DNAJC9, DNLZ, DNMT1, DPAGT1, DPM1, DPPA3, DPY30, DRD5, DROSHA, DSEL, DSG4, EBLN1, EED, EEF1G, EEF2KMT, EFHD2, EGFR, EIF1AY, EIF2B1, EIF4B, EIF4G2, EMC7,
EP300, EPC1, ERCC6-PGBD3, ETFRF1, EXOC4, EXOC5, EXT2, EXTL3, EZH2, FAAP20, FAM133B, FAM91A1, FAR2, FBXO11, FEN1, FIS1, FNTB, FTH1, FXN, GAB1, GABARAP, GAR1, GEMIN2, GEN1, GET3,
GFER, GLRX5, GMNN, GOLGA6B, GOLT1B, GOT2, GPATCH1, GPHRA, GPX4, GSTA5, GTF2H2, GTF2H4, GTF2IRD2B, GTF3C3, GYPE, GZF1, H2AB1, H2AC12, H2AC25, H2AC7, H2BC26, H3-3B, H3C11, HAPLN2, HAPSTR1,
HEPN1, HGS, HIGD1A, HIGD2A, HNRNPA1, HNRNPA1L2, HNRNPH3, HSBP1, HSCB, HSP90B1, HSPA13, HSPD1, HYOU1, ICE2, IDH3A, IDI1, IER3IP1, IGF1R, IL6ST, ILK, INO80B, INTS10, INTS12, INTS13, INTS14,
INTS15, INTS5, IQCB1, ISCA2, ISYNA1, ITGAV, ITGB1, ITM2B, JUNB, KANSL1, KAT2A, KAT5, KCNJ9, KDM2A, KDM8, KIF3A, KIFBP, KISS1, KLF16, KMT2B, KMT5B, KRT8, KRTAP12-4, KRTAP19-6, KRTAP5-3,
KRTAP9-6, LAGE3, LANCL2, LARP1B, LCMT1, LEMD2, LENG8, LGI1, LILRA6, LLPH, LMNB1, LMO7DN, LMOD1, LPCAT3, LPGAT1, LSM10, LTF, LUC7L2, MAD2L1BP, MAEA, MAP2K4, MAP3K4, MAPK1, MARCHF5, MAU2,
MCL1, MCPH1, MCTS1, MEAF6, MED19, MED26, MED29, MED8, MESD, METAP1, METAP2, METTL15, METTL3, METTL5, MIB1, MIS18A, MIS18BP1, MITD1, MIXL1, MMS19, MNAT1, MPHOSPH8, MPPE1, MRE11, MRGBP,
MRPL10, MRPL11, MRPL18, MRPL21, MRPL23, MRPL28, MRPL35, MRPL37, MRPL4, MRPL41, MRPL43, MRPL45, MRPL48, MRPL57, MRPS18A, MRPS18C, MRPS22, MRPS34, MRPS35, MRPS5, MSTO1, MT1B, MTERF3, MTFMT, MTIF2,
MTPAP, MYH9, MYL12A, NAA25, NAA30, NACA, NAE1, NANP, NCKAP1, NCKAP5L, NCOA6, NDC1, NDE1, NDUFAB1, NDUFS8, NELFA, NELFE, NFRKB, NFYA, NFYB, NHLRC2, NKAPD1, NOC3L, NOC4L, NOL11,
NOLC1, NOP53, NOP9, NRBF2, NRDC, NUCKS1, NUMA1, NUP188, NUP58, OCIAD1, ODR4, OIP5, ORC3, ORC5, OSBP, OSTC, OTUD4, OTUD5, PAF1, PALM2AKAP2, PARL, PAXBP1, PCGF1, PDCD5, PDCL,
PDIA6, PFDN1, PFDN4, PFDN5, PFN1, PHGR1, PI4KA, PIGC, PIGW, PIGY, PIK3C3, PIK3R4, PLA2G10, PNISR, POLR1D, POLR1E, POLR1G, POLR3D, POM121, POMZP3, POU2F1, POU5F1, PPFIA1, PPIL1, PPP1CA,
PPP1R15B, PPP1R35, PPP2CA, PPP2R2A, PPP6R3, PRCC, PRDM10, PRKRA, PRKRIP1, PRP4K, PRPF39, PRR3, PSG2, PSMD8, PSMG1, PSTK, PTBP1, PTK2, PTMS, PTP4A1, PTTG2, PYURF, RAB10, RAB14, RAB7A,
RAD9B, RANBP2, RAP1A, RAP1B, RAPGEF1, RARA, RB1CC1, RBM10, RBM28, RBM33, RBM44, RBM45, RBMS1, RBSN, RCN2, REV3L, RFC1, RGPD2, RHOA, RIC1, RIPK1, RNF103-CHMP3, RNF8, ROCK1, ROCK2,
RPAIN, RPL10, RPL36AL, RPN1, RPN2, RPS19BP1, RRAS2, RRP36, RSPH10B2, RSPH9, RSRC2, RTEL1, RTTN, SAMD9L, SAP130, SARNP, SARS2, SART1, SASS6, SCAF1, SCARB2, SCARF1, SCG5, SCGB1C1, SEC62,
SEC63, SEL1L, SFSWAP, SFTA2, SGF29, SHC3, SHLD1, SHLD2, SHOC2, SHQ1, SINHCAF, SKA3, SKAP2, SKP2, SLC25A5, SLC39A10, SMAGP, SMG7, SMS, SNAPIN, SNIP1, SNRNP48, SNRPC, SNTA1, SNX6,
SOD2, SPAG5, SPMIP10, SPRR1B, SRF, SRP14, SRP72, SRPRB, SRSF6, SSR1, SSR2, ST3GAL6, STAT3, STIL, STK3, STKLD1, STN1, STT3A, STXBP3, SUB1, SUCLA2, SUGT1, SUMO2, SUPT20H, SUPT4H1,
SURF6, SUZ12, SVBP, SYT15, TADA1, TADA2A, TADA2B, TAF13, TAF2, TAF6L, TAF8, TAP1, TAS2R10, TAS2R46, TBCC, TBL1XR1, TCEAL3, TDP2, TEFM, TELO2, TEX19, TGFBR1, THAP11, THG1L, TIPRL,
TLK2, TM2D2, TMEM184C, TMEM258, TNFSF10, TOR1AIP2, TPI1, TPRKB, TRA2B, TRAPPC13, TRIM37, TSEN2, TSEN54, TTC19, TTF1, TUBB4B, TUBG2, TUFM, TXNRD1, UBA3, UBA5, UBA6, UBE2H, UFC1, UGP2,
UGT1A5, UPK3BL1, UQCR11, UQCRQ, USP36, USP7, USP8, USP9X, UTP23, UVRAG, VARS2, VBP1, VDAC2, VEZF1, VEZT, VHL, VOPP1, VPS29, VPS35, VPS37A, VPS50, VPS51, VPS53, VPS72, VTI1B,
WAC, WAPL, WASF2, WBP1, WDR26, WDR48, WDR55, WDR83, XAGE3, XPO5, YARS2, YPEL5, YWHAE, YY1, ZC3H13, ZCCHC14, ZFP36L1, ZMAT2, ZMAT5, ZNF141, ZNF148, ZNF212, ZNF236, ZNF404, ZNF431,
ZNF486, ZNF593, ZNF674, ZNF69, ZNF705G, ZNF732, ZNF85, ZNF98, ZNHIT1, ZNHIT6
